miR-187-3p
Mus musculus, TargetScan Mouse

Method: predicted from conserved seed matches in 3' UTRs; 8mer sites are usually the strongest, then 7mer-m8 and 7mer-A1

Predicted targets whose best site is 7mer-m8 (9):
Arrdc3 Bcl6 Dyrk2 Fgf9 Flrt2 Gm9887 Hipk3 Kcnk10 Neurog2

Predicted targets whose best site is 8mer (8):
Acot11, Apc, Lrfn1, Nudcd3, Prkar2a, Rimklb, Tenm4, Zcchc2
